Organism: Homo sapiens
Source: Harmonizome dataset Pathway Commons Protein-Protein Interactions
Set type: interacting protein
Association: protein-protein associations from low-throughput or high-throughput protein-protein interaction data
Measurement: association by data aggregation

Genes (1752):
AARS1 AARSD1 AASS ABAT ABCB7 ABCE1 ABCF1 ABCF3 ABHD12 ABL1 ACAA1 ACACA ACAD9 ACAT1 ACLY ACO2 ACOT8 ACP1 ACSL1 ACSL3 ACSL4 ACSM3 ACSS2 ACTA2 ACTB
ACTC1 ACTG1 ACTL6A ACTN1 ACTN4 ACTR1A ACTR2 ACTR3 ADAMTSL4 ADNP ADRM1 AFDN AFG2A AFG3L2 AGK AGPS AGR2 AHNAK AIFM1 AIMP1 AIMP2 AK2 AKAP8 AKAP8L AKR7A2
ALDH18A1 ALDH1B1 ALDH3A2 ALDOA ALDOC ALG1 ALYREF ANAPC1 ANAPC10 ANAPC2 ANAPC7 ANKHD1 ANKRD17 ANLN ANP32A ANP32B ANPEP ANXA1 ANXA11 ANXA2 ANXA7 AP1B1 AP1G1 AP2A1 AP2B1
AP2M1 AP2S1 AP3B1 AP3D1 AP3S1 APEX1 APMAP APOE APRT ARCN1 ARF1 ARF4 ARF5 ARF6 ARFGEF1 ARFGEF2 ARFIP1 ARGLU1 ARHGAP1 ARHGDIB ARHGEF1 ARHGEF2 ARID1A ARIH1 ARL1
ARL2 ARL8A ARL8B ARPC3 ARPC4 ARRB1 ASAH1 ASF1A ASH2L ASNS ASPH ASS1 ATAD3A ATAD3B ATIC ATP1A1 ATP1B3 ATP2A2 ATP2B1 ATP2B4 ATP5F1A ATP5F1B ATP5F1C ATP5F1D ATP5ME
ATP5MF ATP5MG ATP5MK ATP5PB ATP5PD ATP5PF ATP5PO ATP6V1A ATP6V1B2 ATP6V1C1 ATP6V1E1 ATP6V1H ATR ATXN10 ATXN2L AUP1 AURKB AXIN1 B3GNT1 BABAM2 BACH1 BAG1 BAG2 BAG6 BAX
BAZ1A BCAP31 BCAS2 BCL7C BCLAF1 BCR BET1 BID BLVRB BOLA2 BPNT1 BRD2 BRD4 BRD7 BRD8 BSG BTAF1 BTRC BUB1 BUB1B BUB3 BYSL BZW1 BZW2 C11ORF48
C11orf58 C1orf35 C1QBP C3 CA9 CACYBP CAD CALM1 CAMSAP3 CAND1 CANX CAPG CAPN1 CAPNS1 CAPRIN1 CAPZA1 CAPZA2 CAPZB CARD10 CASP10 CASP3 CBL CBS CBX3 CCAR1
CCDC124 CCDC22 CCDC47 CCDC59 CCDC85C CCN1 CCNA1 CCNB1 CCNC CCT2 CCT3 CCT4 CCT5 CCT6A CCT7 CCT8 CD2AP CD46 CD9 CDC16 CDC20 CDC23 CDC27 CDC42 CDC42EP1
CDC5L CDC73 CDIPT CDK1 CDK19 CDK2 CDK5 CDK9 CDKN2AIP CELF2 CEP55 CEPT1 CERS1 CES2 CFL1 CHAF1A CHCHD3 CHCHD6 CHD1L CHD4 CHD8 CHEK1 CHERP CHMP2A CHMP4B
CHORDC1 CHP1 CHTF18 CIP2A CIRBP CKAP5 CLASP1 CLCC1 CLIC1 CLINT1 CLN3 CLN6 CLPB CLPP CLPTM1 CLPX CLTA CLTC CLTCL1 CNBP CNDP2 CNOT1 CNOT10 CNOT12 CNOT3
CNTNAP1 COA5 COASY COG1 COG4 COG6 COL1A1 COMMD5 COMT COPA COPB1 COPB2 COPG1 COPG2 COPS2 COPS3 COPS4 COPS5 COPS6 COPS7A COPS7B COPS8 COPZ1 CORO1C COX17
COX4I1 COX5A COX5B COX6C COXFA4 CPSF2 CPSF3 CPSF6 CPSF7 CPT2 CRKL CS CSE1L CSK CSNK1A1 CSNK2B CSTF1 CSTF3 CTNNA1 CTNND1 CTPS1 CTSD CTSH CTTN CUL1
CUL2 CUL3 CUL4A CWC15 CYB5B CYB5R1 CYB5R3 CYCS CYFIP1 CYP51A1 DAD1 DAGLB DARS1 DAZAP1 DBN1 DCPH1 DCTN2 DDB1 DDOST DDX1 DDX17 DDX18 DDX19A DDX19B DDX20
DDX21 DDX39A DDX39B DDX3X DDX3Y DDX41 DDX42 DDX47 DDX5 DDX52 DDX6 DECR1 DEPDC7 DES DHCR7 DHRS7 DHRS7B DHX15 DHX16 DHX29 DHX30 DHX9 DIAPH1 DIDO1 DIMT1
DMAP1 DNAAF5 DNAJA1 DNAJA2 DNAJA3 DNAJA4 DNAJB1 DNAJB11 DNAJB12 DNAJB6 DNAJC11 DNAJC7 DNAJC9 DNM1L DNM2 DNMT1 DOCK5 DOCK8 DPM1 DRG1 DSP DSTN DTD1 DTYMK DUS3L
DYNC1H1 DYNC1I2 DYNC1LI1 DYNC1LI2 DYNLL2 EBNA1BP2 ECPAS ECT2 EDC4 EEF1A1 EEF1A1P5 EEF1A2 EEF1B2 EEF1D EEF1G EEF2 EFHD2 EFTUD2 EGFR EHD1 EHD4 EHMT1 EIF2B1 EIF2B2 EIF2B3
EIF2B4 EIF2B5 EIF2D EIF2S1 EIF2S3 EIF3A EIF3B EIF3C EIF3D EIF3E EIF3G EIF3H EIF3I EIF3K EIF3L EIF4A1 EIF4A2 EIF4A3 EIF4E EIF4ENIF1 EIF4G1 EIF4G2 EIF4G3 EIF4H EIF5B
EIPR1 ELAC2 ELAVL1 ELF2 ELMO1 ELOB ELOC ELP1 EMD ENAH ENO1 EP400 EPB41L2 EPB41L3 EPHX1 EPN1 EPPK1 EPRS1 EPS15 EPS15L1 EPS8L2 ERAL1 ERCC1 ERCC3 ERCC6L
ERLIN1 ERLIN2 ERP44 ESD ESS2 ESYT1 ESYT2 ETF1 ETFA ETV6 EWSR1 EXOC2 EXOC4 EXOC5 EXOC7 EXOSC10 EZR FADD FAF1 FAF2 FAM162A FAM186B FANCD2 FANCI FAR1
FARSB FASN FASTKD4 FBL FBXW11 FBXW7 FBXW8 FCSK FDFT1 FEN1 FERMT1 FERMT2 FERMT3 FHOD1 FIG4 FIP1L1 FIS1 FKBP1A FKBP4 FKBP8 FLNA FLNB FLNC FLOT1 FLYWCH1
FN1 FNTA FNTB FOXK1 FOXK2 FSCN1 FUBP1 FUBP3 FUS G3BP1 G6PD GALK1 GANAB GAPDH GARS1 GART GATAD2A GCDH GCN1 GDI1 GDPD1 GEMIN4 GEMIN6 GFAP GID8
GIGYF1 GIPC1 GLMN GLRX3 GLUD1 GMPS GNAI3 GNAS GNB1L GNB3 GNE GNL3L GNPAT GOLGA2 GOLGA7 GOLGB1 GOT1 GP1BB GPA33 GPAT4 GPI GPN1 GPS2 GRB2 GSDME
GSK3B GSN GSTK1 GSTP1 GTF2B GTF2E1 GTF2I GTF3C1 GTF3C2 GTF3C3 GTF3C4 GTF3C5 GTF3C6 GTPBP1 GTSE1 GULP1 H1-10 H1-3 H1-4 H2BC13 H3-4 H4C6 HACD3 HACL2 HADHA
HADHB HARS1 HASPIN HAUS7 HAX1 HBA2 HBE1 HBG1 HBG2 HBS1L HBZ HDAC1 HDAC2 HDHD5 HDLBP HEATR1 HEBP2 HECTD1 HELLS HEY1 HIC2 HIGD1A HIKESHI HIP1 HIP1R
HIRA HK2 HLA-C HLTF HM13 HMGA1 HMGB1 HMGB2 HMMR HNRNPA0 HNRNPA1 HNRNPA2B1 HNRNPA3 HNRNPAB HNRNPC HNRNPD HNRNPDL HNRNPF HNRNPH1 HNRNPH3 HNRNPK HNRNPL HNRNPM HNRNPR HNRNPU
HOXA9 HOXB9 HOXC8 HOXC9 HP1BP3 HSD17B10 HSD17B12 HSP90AA1 HSP90AB1 HSP90B1 HSPA12A HSPA1B HSPA1L HSPA4 HSPA4L HSPA5 HSPA6 HSPA8 HSPA9 HSPB1 HSPBP1 HSPD1 HSPE1 HSPH1 HUWE1
HYOU1 IARS1 IDH1 IDH2 IDH3A IDH3B IDH3G IER3IP1 IFIH1 IFRD1 IGF2BP1 IGF2BP2 IGF2R IGHG1 IKBKE IKBKG ILF2 ILF3 IMMT IMPDH2 INPP4B INPPL1 INTS1 INTS3 INTS6
INTS8 IPO13 IPO4 IPO5 IPO7 IPO8 IPO9 IQGAP1 IQGAP2 IQGAP3 IRAK1 IRF3 IRS4 IST1 ITGA4 ITGA5 ITGB1BP2 ITPK1 ITSN2 JUP KANSL1 KCTD9 KDELR2 KDM1A KHDRBS1
KHSRP KIDINS220 KIF11 KIF21A KIF2C KIF4A KIF5B KLC1 KLC4 KLF16 KLHDC2 KNL1 KNTC1 KPNA2 KPNA4 KPNB1 KRT10 KRT16 KRT18 KRT19 KRT2 KRT6A KRT77 KRT8 KRT9
KRTCAP2 KYNU LAGE3 LAMP1 LAP3 LARP1 LARS1 LAS1L LASP1 LDHA LDHB LENG1 LENG9 LETM1 LGALS1 LGALS4 LIMS1 LMAN1 LMAN2 LMBR1 LMNA LMNB1 LMO7 LONP1 LPCAT1
LRPPRC LRRC1 LRRC40 LRRC59 LRWD1 LSM14A LSM2 LSM3 LTN1 LYPLA1 LYPLA2 LYPLAL1 LZTR1 M6PR MACF1 MACROD1 MACROH2A1 MAD1L1 MAD2L1 MAGEA6 MAGED1 MAGED2 MAGEE2 MAIP1 MAP2K4
MAP2K7 MAP4 MAP7 MAP7D2 MAPK1 MAPK3 MAPK8 MAPKAP1 MAPRE1 MARCKS MARK2 MARS1 MAT2A MAT2B MATR3 MAX MAZ MBD3 MBNL1 MCM2 MCM4 MCM5 MCM7 MDH2 MDN1
MED12 MED12L MED13 MED13L MED14 MED15 MED16 MED17 MED20 MED23 MED24 MED25 MED26 MED27 MED29 MED30 MED4 MED8 MED9 MELK MEMO1 MGME1 MICOS13 MIF MINPP1
MKI67 MLF2 MLLT11 MMS19 MOGS MON2 MORF4L2 MPP2 MRE11 MROH1 MRPL19 MRPL43 MRPS22 MRPS23 MRPS27 MRPS34 MRTO4 MSANTD4 MSH2 MSH3 MSH6 MSN MSX1 MTA1 MTA2
MTA3 MTDH MTHFD1 MTHFD2 MTREX MTX1 MVB12A MVP MX1 MYBBP1A MYC MYH10 MYH11 MYH14 MYH9 MYL12A MYL12B MYL6 MYL6B MYO15B MYO18A MYO1B MYO1C MYO1E MYO1F
MYO5C MYO6 MYO9A MYO9B MZT2B NAA15 NAA38 NACA NACC1 NADSYN1 NAP1L1 NAPA NAT10 NBN NCAPD2 NCAPG NCAPH NCKAP1 NCLN NCOR1 NDC80 NDUFA13 NDUFA2 NDUFA5 NDUFA8
NDUFAF3 NDUFAF4 NDUFS1 NDUFS2 NDUFS3 NDUFS7 NEDD4 NEDD8 NEFM NEK6 NEK9 NELFB NF1 NFKB2 NHERF1 NIBAN2 NIF3L1 NIPBL NIPSNAP1 NLRX1 NME1 NME2 NME4 NOMO1 NOMO3
NONO NOP56 NOP58 NOTCH1 NPEPPS NPM1 NQO1 NRDC NRF1 NRG1 NSDHL NSF NSUN2 NSUN5 NTPCR NUCLEOLIN NUDC NUDT21 NUF2 NUMA1 NUP107 NUP133 NUP153 NUP155 NUP188
NUP205 NUP210 NUP214 NUP50 NUP93 OAT OLA1 OPA1 ORC2 ORC3 OSBP OSBPL8 OSGEP OTUB1 OXSR1 P3H1 P4HA1 P4HB PABPC1 PABPC4 PAFAH1B3 PAICS PAK4 PARP1 PARVA
PARVB PCBP1 PCBP2 PCK2 PCM1 PCMT1 PCNA PCNT PCYOX1 PDCD10 PDCD2L PDCD6 PDCD6IP PDCD7 PDHA1 PDIA3 PDIA4 PDIA6 PDLIM7 PDXK PELO PES1 PFDN2 PFDN5 PFKFB2
PFKL PFKM PFKP PFN1 PGAM5 PGK1 PGM2 PGRMC1 PGRMC2 PHB1 PHB2 PHF5A PHGDH PHLDA3 PI4KA PICALM PIK3R2 PIKFYVE PIN1 PIP4K2C PIP4P1 PIP5K1A PKLR PKM PKN2
PLA2G4A PLAA PLCB3 PLCD3 PLEC PLEK2 PLIN3 PLK1 PLOD2 PLOD3 PLRG1 PLS1 PLS3 PMVK PNKD PNN PNP POLD1 POLDIP2 POLE POLR1C POLR2A POLR2B POLR2H POLR3D
POLR3E PPA1 PPFIA1 PPIA PPIB PPID PPIH PPIL1 PPL PPM1D PPP1CA PPP1CB PPP1CC PPP1R12A PPP1R7 PPP2CA PPP2CB PPP2R1A PPP2R1B PPP2R2A PPP2R2D PPP2R5C PPP2R5E PPP3CA PPP5C
PPP6C PPP6R3 PPT1 PRC1 PRCC PRDX1 PRDX2 PRDX3 PRDX6 PREB PRKAR2A PRKCA PRKDC PRMT1 PRMT5 PRP4K PRPF19 PRPF3 PRPF31 PRPF6 PRPF8 PRPS2 PRRC2C PRXL2A PSMA1
PSMA2 PSMA3 PSMA4 PSMA5 PSMA7 PSMB1 PSMB2 PSMB3 PSMB4 PSMB5 PSMC1 PSMC2 PSMC3 PSMC4 PSMC5 PSMC6 PSMD1 PSMD11 PSMD12 PSMD13 PSMD2 PSMD3 PSMD4 PSMD6 PSMD9
PSME3 PSME4 PSTPIP2 PTBP1 PTBP2 PTBP3 PTER PTGES2 PTGES3 PTOV1 PTP4A3 PTPN1 PTPN11 PTPN14 PTPN23 PTRH2 PUM1 PUS1 PYCR1 PYCR2 PYGB QARS QKI RAB10 RAB11A
RAB11B RAB14 RAB15 RAB1A RAB1B RAB21 RAB23 RAB2A RAB35 RAB4A RAB5B RAB5C RAB6A RAB7A RAB8A RAB8B RABAC1 RAC1 RAC2 RAC3 RACGAP1 RACK1 RAD18 RAD23A RAD23B
RAD50 RAE1 RAF1 RAI14 RALY RAN RANBP1 RANBP2 RANBP9 RANGAP1 RAP1B RAP2B RAP2C RARA RARB RARG RARS1 RAVER1 RBBP4 RBBP5 RBBP7 RBFOX2 RBM14 RBM17 RBM3
RBM39 RBM4 RBM45 RBM7 RBMX RCBTB1 RCC1 RCC2 RCN2 RCOR1 RDH11 RDH13 RDX RER1 RFC2 RFC3 RFC4 RFC5 RFT1 RFX1 RFX5 RHBDD2 RIF1 RIGI RNF130
RNF17 RNF32-DT RNGTT RNH1 RNPC3 ROCK2 RPA1 RPL10 RPL10A RPL11 RPL12 RPL13 RPL13A RPL14 RPL15 RPL17 RPL18 RPL18A RPL19 RPL21 RPL22 RPL23 RPL23A RPL24 RPL26
RPL27 RPL29 RPL3 RPL30 RPL31 RPL32 RPL35 RPL35A RPL36 RPL38 RPL4 RPL5 RPL6 RPL7 RPL7A RPL8 RPLP0 RPLP1 RPLP2 RPN1 RPN2 RPP30 RPRD1A RPS10 RPS11
RPS13 RPS14 RPS15A RPS16 RPS18 RPS19 RPS19BP1 RPS2 RPS20 RPS21 RPS23 RPS24 RPS25 RPS26 RPS27 RPS28 RPS3 RPS3A RPS4X RPS5 RPS6 RPS6KA4 RPS6KB2 RPS7 RPS9
RPSA RSL1D1 RSU1 RTCB RTN3 RTN4 RTRAF RUVBL1 RUVBL2 RXRB S100A11 S100A7 S100A8 SACK1D SACM1L SAR1B SARS1 SART1 SART3 SCAF8 SCAMP3 SCAP SCCPDH SCFD1 SCO2
SCP2 SCRIB SCYL2 SDCBP SDF2L1 SDF4 SDHA SDHB SEC16A SEC22B SEC23A SEC24B SEC24C SEC31A SEC61A1 SEC61B SEH1L SELENBP1 SENP3 SEPTIN2 SEPTIN7 SEPTIN9 SERBP1 SERINC3 SERPINB1
SERPINB6 SERPINE1 SERPINE2 SET SETD3 SETX SF1 SF3A1 SF3A2 SF3A3 SF3B1 SF3B2 SF3B3 SF3B5 SFI1 SFPQ SFXN1 SGPL1 SGTA SH3GL2 SHC1 SHMT1 SHMT2 SHOC2 SHROOM3
SIN3A SIRT7 SKA3 SKP1 SLC16A1 SLC1A5 SLC25A1 SLC25A10 SLC25A11 SLC25A12 SLC25A13 SLC25A18 SLC25A19 SLC25A21 SLC25A22 SLC25A3 SLC25A33 SLC25A4 SLC25A5 SLC25A6 SLC27A4 SLC2A1 SLC37A4 SLC39A7 SLC3A2
SLC7A5 SLIRP SLIT2 SMAD4 SMARCA4 SMARCA5 SMARCAD1 SMARCB1 SMARCC1 SMARCC2 SMARCD1 SMARCE1 SMC1A SMC2 SMC3 SMC4 SMCHD1 SMG1 SMN2 SNAP29 SNAPC4 SND1 SNRNP200 SNRNP35 SNRNP40
SNRNP70 SNRPA SNRPA1 SNRPD1 SNRPD2 SNRPD3 SNRPE SNRPF SNW1 SNX1 SNX12 SNX2 SNX3 SNX5 SOX2 SPAG5 SPEN SPTAN1 SPTBN1 SPTLC1 SPTLC2 SQOR SQSTM1 SREK1 SRI
SRM SRP14 SRP19 SRP54 SRP68 SRP72 SRP9 SRPRB SRRM1 SRSF1 SRSF2 SRSF4 SRSF6 SRSF7 SRSF9 SSBP1 SSR1 SSR3 SSR4 SSRP1 SSUH2 ST13 ST13P4 STAB1 STAG2
STARD10 STAT1 STAT2 STAT3 STAT5B STIP1 STK24 STMN1 STOM STOML2 STON2 STRN3 STT3A STT3B STUB1 STX3 SUCLA2 SUCLG1 SUGT1 SUMO1 SUPT16H SV2A SYK SYMPK SYNCRIP
SYNE1 SYNGR1 SYNJ2BP TAF15 TAF5L TAGLN2 TALDO1 TANC2 TARDBP TARS1 TARS2 TBC1D15 TBCD TBL1XR1 TCERG1 TCP1 TECR TERF2 TF TFAM TFCP2 TFG TFRC THAP1 THOC2
THRAP3 TIA1 TIAL1 TIMM10 TIMM13 TIMM23 TIMM44 TIMM50 TIMMDC1 TKFC TKT TLN1 TLN2 TM9SF2 TM9SF4 TMED10 TMED2 TMED9 TMEM109 TMEM161A TMEM192 TMEM205 TMEM33 TMOD3 TMPO
TMX1 TNFAIP2 TNFRSF10D TNFRSF1B TNPO1 TNPO2 TNPO3 TNRC6C TNS2 TOMM22 TOMM34 TOMM70 TOP1 TOP2A TOPBP1 TOR1AIP1 TP53 TP53I3 TPI1 TPM1 TPM3 TPR TPT1 TPX2 TRAF6
TRAFD1 TRAP1 TRIM21 TRIM25 TRIM28 TRIM33 TRIP11 TRIP13 TRMT1L TRRAP TRUB1 TSC22D1 TSG101 TSGA10 TTC1 TTC27 TTC39B TTC9C TTI1 TTLL12 TUBA1A TUBA1B TUBA1C TUBA3C TUBA4A
TUBB TUBB1 TUBB2A TUBB2B TUBB3 TUBB4A TUBB4B TUBB6 TUBG1 TUBGCP2 TUBGCP3 TUBGCP4 TUFM TWF1 TXN TYMS U2AF1 U2AF2 U2SURP UBA1 UBA5 UBAP2L UBC UBE2C UBE2L3
UBE2M UBE2N UBE2NL UBE2O UBE2S UBE3C UBL4A UBL5 UBN1 UBQLN1 UBQLN2 UBR2 UBR4 UBXN1 UCHL5 UCK2 UFL1 UGDH UMPS UNC45A UPF1 UPF2 UQCRC1 UQCRC2 USO1
USP10 USP24 USP39 USP7 UTP18 VAC14 VAMP3 VAMP8 VAPA VARS1 VASP VAT1 VCAM1 VCL VCP VDAC1 VDAC2 VIM VPS33A VPS33B VPS35 VPS36 VPS45 VPS51 VPS52
VPS53 VSNL1 VTA1 WDR1 WDR11 WDR18 WDR33 WDR36 WDR4 WDR41 WDR48 WDR6 WDR77 WNK1 WRNIP1 XPO1 XPO4 XPO7 XPOT XRCC5 XRCC6 XRN1 XRN2 YARS1 YBX1
YBX3 YEATS4 YES1 YIPF1 YKT6 YLPM1 YME1L1 YTHDF2 YWHAB YWHAE YWHAG YWHAQ YWHAZ ZBTB7C ZC3HC1 ZMAT5 ZMPSTE24 ZNF121 ZNF281 ZNF346 ZNF638 ZNF768 ZNFX1 ZNG1F ZW10
ZWILCH ZYX

Set: XPO5
exportin 5. This gene encodes a member of the karyopherin family that is required for the transport of small RNAs and double-stranded RNA-binding proteins from the nucleus to the cytoplasm. The encoded protein translocates cargo through the nuclear pore complex in a RanGTP-dependent process. [provided by RefSeq, Aug 2011] (NCBI Entrez Gene Database, 57510)
Link: http://www.ncbi.nlm.nih.gov/gene/57510
